Elevated expression in skeletal muscle (tissue) (part 1 of 2)
Homo sapiens, Human Protein Atlas

Genes (897):
- PLCD4: (group enriched, 106.9 nTPM)
- TMEM201: (tissue enhanced, 40.6 nTPM)
- ITIH6: (tissue enhanced, 1.4 nTPM)
- HOXC8: (tissue enhanced, 14.6 nTPM)
- UPK3A: (group enriched, 32.8 nTPM)
- STRIT1: (group enriched, 1862.6 nTPM)
- ENSG00000289653: (tissue enriched, 1.8 nTPM)
- NFIX: (tissue enhanced, 391.4 nTPM)
- DUSP29 (dual specificity phosphatase 29): (tissue enriched, 97.3 nTPM)
- PLIN4: (tissue enhanced, 235.5 nTPM)
- TBPL2: (tissue enhanced, 1.4 nTPM)
- CLIP1: (tissue enhanced, 283.5 nTPM)
- AGL: (group enriched, 241.2 nTPM)
- OPTN: (group enriched, 835.6 nTPM)
- PACSIN3: (group enriched, 450.8 nTPM)
- COA8: (tissue enhanced, 114.3 nTPM)
- PITX3: (tissue enhanced, 15.5 nTPM)
- CYB5R1: (tissue enhanced, 591.7 nTPM)
- HSPB7: (tissue enhanced, 2065.4 nTPM)
- NDUFS6: (tissue enhanced, 577.0 nTPM)
- ENSG00000289491: (tissue enhanced, 1.8 nTPM)
- GPR157: (tissue enhanced, 55.8 nTPM)
- FAM184B: (tissue enhanced, 3.9 nTPM)
- SPEGNB: (tissue enhanced, 4.0 nTPM)
- PSMA7: (tissue enhanced, 740.0 nTPM)
- CGB7: (tissue enhanced, 2.4 nTPM)
- SYNC: (tissue enhanced, 100.1 nTPM)
- RXRG: (tissue enhanced, 46.6 nTPM)
- HSPB8 (heat shock protein family B (small) member 8): (tissue enhanced, 952.9 nTPM)
- GLRX: (tissue enhanced, 806.3 nTPM)
- ALPK3: (tissue enhanced, 198.3 nTPM)
- SIX1: (tissue enhanced, 111.8 nTPM)
- DNAJB5: (tissue enhanced, 154.1 nTPM)
- PTP4A3: (tissue enhanced, 565.4 nTPM)
- ECH1: (tissue enhanced, 904.1 nTPM)
- CRYAB: (tissue enhanced, 7429.7 nTPM)
- DEPTOR: (tissue enhanced, 148.1 nTPM)
- CEP85: (tissue enhanced, 124.5 nTPM)
- TFEB: (tissue enhanced, 76.5 nTPM)
- UNC45B: (group enriched, 184.2 nTPM)
- FNDC5 (fibronectin type III domain containing 5): (group enriched, 302.5 nTPM)
- FLNC: (tissue enhanced, 1324.7 nTPM)
- MAPKAPK3: (tissue enhanced, 213.3 nTPM)
- BCL6: (tissue enhanced, 527.7 nTPM)
- UQCRB: (tissue enhanced, 1224.5 nTPM)
- EIF3J: (tissue enhanced, 196.4 nTPM)
- MYL11: (group enriched, 18663.7 nTPM)
- COX7A1: (group enriched, 6519.5 nTPM)
- AIMP2: (tissue enhanced, 151.1 nTPM)
- IDH2: (group enriched, 1220.1 nTPM)
- TPM2: (tissue enhanced, 36557.0 nTPM)
- NFIC: (tissue enhanced, 255.9 nTPM)
- FBXO31: (tissue enhanced, 60.9 nTPM)
- FXR1: (group enriched, 741.3 nTPM)
- MYBPC2: (group enriched, 4065.8 nTPM)
- GBX1: (group enriched, 10.6 nTPM)
- WNT9A: (tissue enhanced, 25.2 nTPM)
- UQCC6: (tissue enhanced, 39.9 nTPM)
- ZNF865: (tissue enhanced, 35.6 nTPM)
- FHOD1: (tissue enhanced, 119.0 nTPM)
- LOC122455342: (tissue enhanced, 23.4 nTPM)
- CAND2: (tissue enhanced, 125.9 nTPM)
- SLC20A2: (tissue enhanced, 122.9 nTPM)
- TPI1: (tissue enhanced, 2315.7 nTPM)
- ENSG00000261717: (tissue enhanced, 2.1 nTPM)
- PFKM: (group enriched, 1472.3 nTPM)
- FBXO40: (group enriched, 152.0 nTPM)
- ANO5: (group enriched, 61.5 nTPM)
- JPH2 (junctophilin 2): (tissue enhanced, 112.8 nTPM)
- FBP2: (group enriched, 706.1 nTPM)
- UBFD1: (tissue enhanced, 74.7 nTPM)
- SUPT20HL2: (tissue enhanced, 1.8 nTPM)
- DLD: (tissue enhanced, 215.8 nTPM)
- HSPB3: (group enriched, 232.7 nTPM)
- RHOBTB1: (tissue enhanced, 135.1 nTPM)
- SNN: (tissue enhanced, 111.2 nTPM)
- PDCD2L: (tissue enhanced, 24.2 nTPM)
- ENSG00000270249: (tissue enhanced, 2.1 nTPM)
- NATD1 (N-acetyltransferase domain containing 1): (tissue enhanced, 37.6 nTPM)
- DUSP13B: (tissue enhanced, 240.9 nTPM)
- RGS9BP: (group enriched, 8.4 nTPM)
- FHL1: (group enriched, 10741.5 nTPM)
- PHKG1 (phosphorylase kinase catalytic subunit gamma 1): (group enriched, 272.6 nTPM)
- EGLN1: (group enriched, 396.2 nTPM)
- CCDC28B: (group enriched, 211.2 nTPM)
- CTXN3: (tissue enhanced, 12.4 nTPM)
- PLCL2: (tissue enhanced, 25.8 nTPM)
- USO1: (tissue enhanced, 207.7 nTPM)
- PAM16: (tissue enhanced, 120.4 nTPM)
- ENSG00000267952: (tissue enhanced, 11.5 nTPM)
- KPNA3: (tissue enhanced, 136.2 nTPM)
- ABRA: (tissue enhanced, 135.7 nTPM)
- ANK2: (tissue enhanced, 120.2 nTPM)
- SMTNL1 (smoothelin like 1): (group enriched, 651.9 nTPM)
- POPDC1: (tissue enhanced, 41.0 nTPM)
- PKM: (tissue enhanced, 3777.5 nTPM)
- ENSG00000250349: (tissue enriched, 4.4 nTPM)
- ADCY2: (group enriched, 64.1 nTPM)
- ENDOG: (tissue enhanced, 126.7 nTPM)
- TPT1: (tissue enhanced, 21778.2 nTPM)
- POLR3E: (tissue enhanced, 55.6 nTPM)
- SH3RF2: (tissue enhanced, 40.2 nTPM)
- SLC8A3: (group enriched, 19.0 nTPM)
- NIPSNAP3B: (tissue enhanced, 16.2 nTPM)
- RRP12: (group enriched, 36.0 nTPM)
- HOXC10: (tissue enhanced, 106.3 nTPM)
- FGF6: (group enriched, 12.9 nTPM)
- NEXN: (tissue enhanced, 633.7 nTPM)
- MB: (group enriched, 38156.8 nTPM)
- C1QTNF9: (tissue enhanced, 7.9 nTPM)
- TCEA3: (tissue enhanced, 446.3 nTPM)
- CACNB1: (group enriched, 314.2 nTPM)
- SMIM10L3: (tissue enhanced, 41.2 nTPM)
- ACOT6: (tissue enhanced, 3.7 nTPM)
- CFAP46: (tissue enhanced, 29.3 nTPM)
- RAPSN: (group enriched, 83.3 nTPM)
- ALPK2: (tissue enhanced, 35.9 nTPM)
- ERCC4: (tissue enhanced, 17.1 nTPM)
- FBXO32: (tissue enriched, 604.9 nTPM)
- FOXO1: (tissue enhanced, 84.4 nTPM)
- XTBD1: (tissue enhanced, 76.3 nTPM)
- C1orf21: (tissue enhanced, 36.2 nTPM)
- MAP2K6: (tissue enhanced, 41.3 nTPM)
- PDLIM1: (tissue enhanced, 652.8 nTPM)
- RTP2: (group enriched, 1.9 nTPM)
- FXR2: (tissue enhanced, 113.4 nTPM)
- ENSG00000289747: (tissue enhanced, 3.1 nTPM)
- CLTCL1: (group enriched, 180.9 nTPM)
- ENSG00000267318: (tissue enhanced, 23.5 nTPM)
- CYC1: (tissue enhanced, 684.3 nTPM)
- SLC25A30: (tissue enhanced, 80.9 nTPM)
- GLUL: (tissue enhanced, 1348.7 nTPM)
- EYA4: (tissue enhanced, 29.0 nTPM)
- NOS1: (group enriched, 34.5 nTPM)
- GDNF: (tissue enhanced, 9.7 nTPM)
- KCNT1: (tissue enhanced, 12.6 nTPM)
- KBTBD13: (tissue enriched, 28.8 nTPM)
- MYLK3: (group enriched, 43.4 nTPM)
- TPM3: (group enriched, 8344.9 nTPM)
- CSDE1: (tissue enhanced, 1250.0 nTPM)
- CACNG1: (group enriched, 311.7 nTPM)
- ENSG00000260914: (tissue enhanced, 146.6 nTPM)
- SLC43A2: (tissue enhanced, 55.0 nTPM)
- TM6SF1: (tissue enhanced, 44.3 nTPM)
- ADHFE1: (tissue enhanced, 28.8 nTPM)
- PCNT: (tissue enriched, 234.7 nTPM)
- DGCR6: (tissue enhanced, 196.5 nTPM)
- USP2: (tissue enhanced, 157.6 nTPM)
- ATP2A2: (group enriched, 2675.7 nTPM)
- LOC127903862: (group enriched, 6.9 nTPM)
- PDHX: (tissue enhanced, 130.0 nTPM)
- COX6A2: (group enriched, 6326.0 nTPM)
- NMRK2: (group enriched, 590.6 nTPM)
- CCDC43: (tissue enhanced, 68.8 nTPM)
- ZYG11B: (tissue enhanced, 73.8 nTPM)
- ART3: (group enriched, 190.7 nTPM)
- CMBL: (tissue enhanced, 153.5 nTPM)
- DVL1: (tissue enhanced, 215.3 nTPM)
- UQCR11: (tissue enhanced, 292.4 nTPM)
- SCHIP1: (group enriched, 92.5 nTPM)
- STYXL2: (group enriched, 107.3 nTPM)
- KLHL40: (group enriched, 417.9 nTPM)
- CHRND: (tissue enriched, 75.2 nTPM)
- NKAIN1: (group enriched, 18.2 nTPM)
- CAP2: (tissue enhanced, 539.5 nTPM)
- PFKFB3: (tissue enhanced, 534.6 nTPM)
- TRAK1: (tissue enhanced, 245.8 nTPM)
- MRPL14: (tissue enhanced, 175.9 nTPM)
- SH2D1B: (tissue enhanced, 11.4 nTPM)
- PLN: (tissue enhanced, 474.8 nTPM)
- HMCN2: (tissue enhanced, 23.4 nTPM)
- MT-ND5: (tissue enhanced, 24072.9 nTPM)
- MYL1: (group enriched, 20434.9 nTPM)
- TCAP: (group enriched, 14837.4 nTPM)
- DES: (tissue enhanced, 10128.8 nTPM)
- MIURF (mitochondrial elongation factor 1 upstream open reading frame): (tissue enriched, 4.5 nTPM)
- ACYP2: (tissue enhanced, 191.3 nTPM)
- SIRT2 (sirtuin 2): (group enriched, 306.9 nTPM)
- VGLL2: (tissue enriched, 121.3 nTPM)
- ASB12: (group enriched, 84.8 nTPM)
- GPR85: (group enriched, 29.7 nTPM)
- PYGM: (group enriched, 7932.8 nTPM)
- LPIN1: (tissue enhanced, 180.0 nTPM)
- TRIM63: (tissue enriched, 1847.0 nTPM)
- FBXO10: (tissue enhanced, 27.4 nTPM)
- CCDC69: (tissue enhanced, 330.8 nTPM)
- USP54: (tissue enhanced, 122.6 nTPM)
- BNIP3: (tissue enhanced, 333.5 nTPM)
- MYO18A: (tissue enhanced, 381.4 nTPM)
- PRKN: (tissue enhanced, 26.6 nTPM)
- HINT3: (tissue enhanced, 105.5 nTPM)
- ATP5PB: (tissue enhanced, 127.5 nTPM)
- MYH4 (myosin heavy chain 4): (tissue enriched, 9.9 nTPM)
- PDLIM7: (tissue enhanced, 620.5 nTPM)
- DENND2C: (tissue enhanced, 39.0 nTPM)
- ENTREP1: (tissue enhanced, 45.9 nTPM)
- TMEM38A: (tissue enhanced, 543.6 nTPM)
- SLC25A4: (group enriched, 191.3 nTPM)
- ENSG00000288695: (tissue enhanced, 2.8 nTPM)
- ASB16: (tissue enriched, 63.4 nTPM)
- MYH13 (myosin heavy chain 13): (tissue enhanced, 1.4 nTPM)
- PPP1R27: (tissue enriched, 1144.3 nTPM)
- PRR33: (tissue enhanced, 33.0 nTPM)
- CHCHD3: (tissue enhanced, 329.6 nTPM)
- NDUFS2: (tissue enhanced, 435.2 nTPM)
- PPP1R3B: (tissue enhanced, 89.2 nTPM)
- SVIL: (tissue enhanced, 750.5 nTPM)
- USP6: (group enriched, 19.0 nTPM)
- ASB10: (tissue enhanced, 73.0 nTPM)
- LOC128071544: (tissue enhanced, 1.3 nTPM)
- ASB8: (tissue enhanced, 273.6 nTPM)
- ACTA1: (tissue enriched, 123974.2 nTPM)
- CAMK2B: (group enriched, 112.2 nTPM)
- FEM1A: (group enriched, 256.2 nTPM)
- TPM1: (tissue enhanced, 11880.5 nTPM)
- RAD23A (RAD23 nucleotide excision repair protein A): (group enriched, 921.7 nTPM)
- PRKAG3: (tissue enriched, 78.0 nTPM)
- SLC22A5: (tissue enhanced, 33.7 nTPM)
- C15orf61: (tissue enhanced, 22.2 nTPM)
- DDIT4L (DNA damage inducible transcript 4 like): (group enriched, 303.4 nTPM)
- MYH7: (group enriched, 13633.1 nTPM)
- OIP5: (tissue enhanced, 9.6 nTPM)
- TBC1D17 (TBC1 domain family member 17): (tissue enhanced, 132.3 nTPM)
- SMCO1: (group enriched, 139.7 nTPM)
- HJV: (group enriched, 553.9 nTPM)
- MT-ND6 (mitochondrially encoded NADH dehydrogenase 6): (tissue enhanced, 54270.6 nTPM)
- ACACB: (tissue enhanced, 160.4 nTPM)
- CACNA1S (calcium voltage-gated channel subunit alpha1 S): (group enriched, 238.7 nTPM)
- ALDOA: (group enriched, 25093.7 nTPM)
- PSMD3: (tissue enhanced, 242.1 nTPM)
- SUCLA2: (tissue enhanced, 217.4 nTPM)
- UQCRFS1: (tissue enhanced, 216.9 nTPM)
- PPP1R14C: (tissue enhanced, 62.3 nTPM)
- HSPA2: (tissue enhanced, 177.8 nTPM)
- PHYH: (tissue enhanced, 453.0 nTPM)
- PTGDR2: (tissue enhanced, 6.8 nTPM)
- HSPB2: (tissue enhanced, 235.6 nTPM)
- PSMC1: (tissue enhanced, 294.5 nTPM)
- VDAC1: (tissue enhanced, 979.5 nTPM)
- EGF: (group enriched, 26.0 nTPM)
- CTDNEP1: (tissue enhanced, 395.2 nTPM)
- PLIN5: (tissue enhanced, 142.3 nTPM)
- SAMM50: (tissue enhanced, 225.2 nTPM)
- CAMK2A (calcium/calmodulin dependent protein kinase II alpha): (group enriched, 153.5 nTPM)
- RYR1: (group enriched, 1065.7 nTPM)
- C19orf47: (group enriched, 335.4 nTPM)
- TRIP10: (tissue enhanced, 339.9 nTPM)
- ARL6IP6 (ARF like GTPase 6 interacting protein 6): (tissue enhanced, 53.9 nTPM)
- NEDD4: (tissue enhanced, 63.3 nTPM)
- EMC10: (tissue enhanced, 173.6 nTPM)
- PHTF2: (tissue enhanced, 104.0 nTPM)
- CFAP61: (tissue enhanced, 26.0 nTPM)
- ENSG00000273049: (tissue enriched, 2.3 nTPM)
- SEMA6C: (tissue enhanced, 262.9 nTPM)
- OSBPL6: (tissue enhanced, 31.4 nTPM)
- SNTA1: (tissue enhanced, 288.4 nTPM)
- TARS3: (tissue enhanced, 36.0 nTPM)
- OSBPL11: (tissue enhanced, 51.5 nTPM)
- NAA50: (tissue enhanced, 259.1 nTPM)
- ARIH1: (tissue enhanced, 44.9 nTPM)
- PADI2: (tissue enhanced, 292.0 nTPM)
- ENSG00000290149: (tissue enriched, 1.2 nTPM)
- MEF2C: (tissue enhanced, 522.1 nTPM)
- NT5M: (tissue enhanced, 12.4 nTPM)
- NODAL: (tissue enhanced, 2.6 nTPM)
- DBNDD1: (tissue enhanced, 46.9 nTPM)
- PTGES3L-AARSD1: (tissue enhanced, 16.4 nTPM)
- LDB3: (group enriched, 2717.5 nTPM)
- XIRP1: (group enriched, 376.1 nTPM)
- PLAAT1: (group enriched, 84.4 nTPM)
- NT5C1A: (group enriched, 72.5 nTPM)
- RILP: (tissue enhanced, 52.4 nTPM)
- PROB1: (tissue enhanced, 75.9 nTPM)
- NDUFAF5: (tissue enhanced, 19.2 nTPM)
- SGCB: (tissue enhanced, 98.9 nTPM)
- TMEM52: (group enriched, 280.0 nTPM)
- SH2B2: (tissue enhanced, 33.1 nTPM)
- NTF4: (tissue enhanced, 13.5 nTPM)
- DHRS7C (dehydrogenase/reductase 7C): (group enriched, 288.6 nTPM)
- MT1X: (tissue enhanced, 7048.3 nTPM)
- DGKD: (tissue enhanced, 26.7 nTPM)
- MYORG: (tissue enhanced, 78.8 nTPM)
- PDE4C: (tissue enhanced, 10.8 nTPM)
- ADSS1: (group enriched, 1192.9 nTPM)
- MN1: (tissue enhanced, 46.5 nTPM)
- DAPK2: (tissue enhanced, 45.4 nTPM)
- NDUFB4: (tissue enhanced, 887.5 nTPM)
- PLEC: (tissue enhanced, 229.5 nTPM)
- HIF1AN: (tissue enhanced, 38.9 nTPM)
- SLN: (group enriched, 7680.1 nTPM)
- SDHA: (tissue enhanced, 446.5 nTPM)
- MYL10: (tissue enhanced, 1.3 nTPM)
- IPO13 (importin 13): (tissue enhanced, 121.1 nTPM)
- JSRP1: (tissue enriched, 325.7 nTPM)
- EMC6: (tissue enhanced, 178.5 nTPM)
- BLCAP: (tissue enhanced, 452.1 nTPM)
- SMTNL2: (group enriched, 477.4 nTPM)
- CASTOR2: (tissue enhanced, 61.7 nTPM)
- SQSTM1 (sequestosome 1): (tissue enhanced, 992.1 nTPM)
- CS: (tissue enhanced, 515.2 nTPM)
- NDUFB9: (tissue enhanced, 1286.6 nTPM)
- NDUFC1 (NADH:ubiquinone oxidoreductase subunit C1): (group enriched, 251.3 nTPM)
- SBK1: (group enriched, 41.1 nTPM)
- ENSG00000286143: (tissue enhanced, 10.7 nTPM)
- RBM38: (tissue enhanced, 261.1 nTPM)
- AGMAT: (group enriched, 32.1 nTPM)
- TRBJ2-6: (tissue enhanced, 7.5 nTPM)
- OPN4: (tissue enhanced, 1.4 nTPM)
- MYPN: (tissue enhanced, 269.9 nTPM)
- ALKBH5: (tissue enhanced, 221.6 nTPM)
- PDE4DIP: (group enriched, 1934.8 nTPM)
- ZFAND5: (tissue enhanced, 561.2 nTPM)
- MIB2: (tissue enhanced, 46.9 nTPM)
- SLC36A2: (group enriched, 75.0 nTPM)
- STBD1: (tissue enhanced, 232.9 nTPM)
- TRDN: (tissue enhanced, 1819.8 nTPM)
- FHIP1A: (tissue enhanced, 32.3 nTPM)
- MYOZ2: (tissue enhanced, 222.0 nTPM)
- ITGB1BP2: (tissue enhanced, 43.2 nTPM)
- TMEM38B: (tissue enhanced, 70.8 nTPM)
- GOT2: (group enriched, 654.1 nTPM)
- ACADS (acyl-CoA dehydrogenase short chain): (tissue enhanced, 160.6 nTPM)
- ATP5F1B: (tissue enhanced, 2427.2 nTPM)
- SMARCD3: (tissue enhanced, 120.5 nTPM)
- PCDHB1: (tissue enhanced, 1.3 nTPM)
- BZW2 (basic leucine zipper and W2 domains 2): (tissue enhanced, 344.4 nTPM)
- CALML6: (group enriched, 144.8 nTPM)
- SHISA2: (tissue enhanced, 13.3 nTPM)
- ENSG00000268434: (tissue enhanced, 1.0 nTPM)
- AKAP6: (tissue enhanced, 44.4 nTPM)
- CSNK2A3: (tissue enhanced, 1.7 nTPM)
- SLCO5A1: (tissue enhanced, 7.1 nTPM)
- SPDYE12: (tissue enhanced, 1.1 nTPM)
- UCP3: (group enriched, 393.6 nTPM)
- SLC29A2: (group enriched, 85.0 nTPM)
- WDR62: (tissue enhanced, 103.4 nTPM)
- CLCN4: (tissue enhanced, 41.9 nTPM)
- POLDIP2: (tissue enhanced, 255.8 nTPM)
- SAMD4A: (tissue enhanced, 88.3 nTPM)
- ATP2B2: (tissue enhanced, 35.1 nTPM)
- PFKFB1: (group enriched, 104.5 nTPM)
- SCN4B: (tissue enhanced, 28.5 nTPM)
- NRAP: (group enriched, 2213.4 nTPM)
- CUTC: (group enriched, 361.4 nTPM)
- MKNK2: (tissue enhanced, 1308.2 nTPM)
- MYOM2: (group enriched, 372.0 nTPM)
- RPP14: (tissue enhanced, 38.1 nTPM)
- LOC128031834: (tissue enriched, 4.7 nTPM)
- ATP2A1: (group enriched, 7723.9 nTPM)
- ERFE: (tissue enhanced, 14.1 nTPM)
- DPRX: (tissue enhanced, 1.0 nTPM)
- NANOS1: (tissue enhanced, 36.2 nTPM)
- MYOT: (group enriched, 2045.0 nTPM)
- AMPD1: (group enriched, 538.0 nTPM)
- CCR3: (tissue enhanced, 1.6 nTPM)
- PKD1L1: (tissue enhanced, 2.6 nTPM)
- CDNF: (tissue enhanced, 24.2 nTPM)
- ZBTB47 (zinc finger and BTB domain containing 47): (tissue enhanced, 99.1 nTPM)
- ZFTRAF1 (zinc finger TRAF-type and ring finger containing 1): (tissue enhanced, 9.2 nTPM)
- TBX1: (group enriched, 77.1 nTPM)
- HOMER1: (tissue enhanced, 31.9 nTPM)
- MYO18B: (tissue enhanced, 251.6 nTPM)
- SCN1B (sodium voltage-gated channel beta subunit 1): (tissue enhanced, 550.8 nTPM)
- MAFA: (tissue enriched, 21.9 nTPM)
- NDUFS3: (tissue enhanced, 318.8 nTPM)
- PTP4A1: (tissue enhanced, 349.2 nTPM)
- LRTM1: (tissue enhanced, 24.4 nTPM)
- CFL2: (group enriched, 674.8 nTPM)
- CACNA2D3: (tissue enhanced, 9.3 nTPM)
- ENSG00000269590: (tissue enhanced, 1.2 nTPM)
- ACSL1: (tissue enhanced, 697.4 nTPM)
- CDH15: (group enriched, 54.1 nTPM)
- PRADC1 (protease associated domain containing 1): (tissue enhanced, 118.7 nTPM)
- ENSG00000203546: (tissue enhanced, 1.1 nTPM)
- ATG9A: (tissue enhanced, 136.4 nTPM)
- SYNPO: (group enriched, 1214.5 nTPM)
- TEAD4: (tissue enhanced, 122.6 nTPM)
- KLHL33: (group enriched, 68.5 nTPM)
- AMPD3: (tissue enhanced, 61.1 nTPM)
- MAPT: (tissue enhanced, 83.6 nTPM)
- MYOG: (group enriched, 98.4 nTPM)
- C10orf71: (group enriched, 262.5 nTPM)
- MUSK: (tissue enhanced, 3.8 nTPM)
- KEAP1 (kelch like ECH associated protein 1): (tissue enhanced, 170.8 nTPM)
- UACA: (tissue enhanced, 133.9 nTPM)
- IL6R: (tissue enhanced, 90.6 nTPM)
- EHBP1L1: (tissue enhanced, 239.6 nTPM)
- AGBL1: (group enriched, 7.0 nTPM)
- MRLN: (tissue enhanced, 176.7 nTPM)
- FGF8: (tissue enriched, 33.3 nTPM)
- GTF2IRD1: (tissue enhanced, 65.9 nTPM)
- SIM1: (tissue enhanced, 3.3 nTPM)
- TNNC2: (group enriched, 28518.2 nTPM)
- ASB18: (group enriched, 11.0 nTPM)
- BCL6-AS1: (group enriched, 21.4 nTPM)
- USP25: (tissue enhanced, 112.9 nTPM)
- SDHB: (tissue enhanced, 460.5 nTPM)
- DOK7: (tissue enhanced, 31.1 nTPM)
- WIPI1: (tissue enhanced, 119.2 nTPM)
- C4orf54: (tissue enriched, 65.7 nTPM)
- ANKRD2: (group enriched, 1141.9 nTPM)
- MLIP: (group enriched, 205.1 nTPM)
- KIF13A: (tissue enhanced, 97.9 nTPM)
- FAM220A: (tissue enhanced, 65.9 nTPM)
- UBE2D1: (tissue enhanced, 129.9 nTPM)
- ASB11: (group enriched, 107.3 nTPM)
- RBFOX1: (tissue enhanced, 80.8 nTPM)
- RASL10B: (tissue enhanced, 29.5 nTPM)
- GDPGP1: (tissue enhanced, 6.3 nTPM)
- ART5: (tissue enhanced, 12.6 nTPM)
- TUBA4A: (tissue enhanced, 345.9 nTPM)
- BHLHE41: (tissue enhanced, 86.6 nTPM)
- SLC7A6 (solute carrier family 7 member 6): (tissue enhanced, 67.0 nTPM)
- COX5B: (tissue enhanced, 1249.4 nTPM)
- SH3BGR: (group enriched, 1188.4 nTPM)
- MSS51 (MSS51 mitochondrial translational activator): (tissue enriched, 244.5 nTPM)
- MESP1: (tissue enhanced, 12.8 nTPM)
- UBE2G1: (tissue enhanced, 190.2 nTPM)
- EEF1A2 (eukaryotic translation elongation factor 1 alpha 2): (tissue enhanced, 1827.0 nTPM)
- DMPK: (tissue enhanced, 193.1 nTPM)
- GPD1: (tissue enhanced, 540.7 nTPM)
- MYOM1: (group enriched, 762.9 nTPM)
- DHRS7: (tissue enhanced, 634.3 nTPM)
- EFR3B: (tissue enhanced, 18.6 nTPM)
- CAV3: (group enriched, 171.2 nTPM)
- ITGA7: (tissue enhanced, 135.6 nTPM)
- ARID5B: (tissue enhanced, 83.9 nTPM)
- ASB14: (group enriched, 26.3 nTPM)
- FILIP1: (tissue enhanced, 33.8 nTPM)
- PRKAA2: (tissue enhanced, 36.1 nTPM)
- UBE2QL1: (group enriched, 37.8 nTPM)
- MAPK12: (group enriched, 280.4 nTPM)
- MACROD1: (tissue enhanced, 270.3 nTPM)
- CHRNA1: (tissue enriched, 160.2 nTPM)
- ENSG00000268790: (tissue enhanced, 1.7 nTPM)
- UBE2B: (tissue enhanced, 202.4 nTPM)
- AFG3L2: (tissue enhanced, 96.6 nTPM)
- SLC25A48: (group enriched, 6.3 nTPM)
- MYL3: (tissue enhanced, 4813.6 nTPM)
- PERM1: (group enriched, 168.4 nTPM)
- ACADM: (tissue enhanced, 357.2 nTPM)
- KIF1C: (tissue enhanced, 525.9 nTPM)
- RNF157: (tissue enhanced, 69.2 nTPM)
- HADHA: (tissue enhanced, 467.6 nTPM)
- MYOM3: (group enriched, 308.7 nTPM)
- ATP1B4: (group enriched, 52.1 nTPM)
- IGFN1: (tissue enriched, 174.5 nTPM)
